# response to ethanol

Organism: Drosophila melanogaster
Source: Gene Ontology annotations
Aspect: biological process
Evidence codes: IDA direct assay; IEA electronic annotation; IMP mutant phenotype; TAS traceable author statement

Any process that results in a change in state or activity of a cell or an organism (in terms of movement, secretion, enzyme production, gene expression, etc.) as a result of an ethanol stimulus.

Genes annotated directly (13):
- Aldh (Aldehyde dehydrogenase): involved in, IMP PMID:16566845
- aru (arouser): involved in, IDA PMID:21658589
- DopEcR (Dopamine/Ecdysteroid receptor): involved in, IMP PMID:27098705
- hang (hangover): involved in, IMP PMID:16094367
- homer (homer): involved in, IDA PMID:17460067
- inaC (inactivation no afterpotential C): involved in, IDA PMID:18675322
- Jwa (Jwa): involved in, IMP PMID:18503079
- Ku80 (Ku80): involved in, IMP PMID:25035082
- lush (lush): involved in, TAS PMID:14505368
- NO66 (Nucleolar protein 66): involved in, IEA
- Pka-R1 (Protein kinase, cAMP-dependent, regulatory subunit type 1): involved in, IDA PMID:18675322
- Pkc98E (Protein C kinase 98E): involved in, IDA PMID:18675322
- Tao (Tao): involved in, IMP PMID:21248138

Shown not to apply (1):
- lush : involved in, IDA PMID:14759510

Further genes annotated to more specific terms (58):
Tbh, rut, apt, Cam, Kdm3, Orco, Arfip, vsg, Gclm, rho, hppy, Tdc1, Drat, Syn, Pka-C1, amn, ccb, pxb, Nmdar1, dnc, Itpr, geko, CASK, dpr9, cher,
CG17734, Vrp1, Sirt1, Shmt, mura, kra, pum, Arf6, Kdm5, scb, Adh, Spn27A, Akap200, Atat, Egfr, rogdi, dlg1, slpr, moody, rl, klg, S, vap, Jhe, CrzR,
Pka-R2, Crz, Agpat2, Fas2, Bacc, AcCoAS, Gbs-70E, spi

Identifier: GO:0045471
Parent terms: is a response to alcohol
Child terms with annotated genes: behavioral response to ethanol (57); cellular response to ethanol (9)
